# BMP receptor binding

Organism: Rattus norvegicus
Source: Gene Ontology annotations
Aspect: molecular function
Evidence codes: IDA direct assay; IEA electronic annotation; ISO sequence orthology; ISS sequence or structural similarity

Binding to a BMP receptor.

Genes annotated directly (2):
- Acvr1c (activin A receptor type 1C): enables, IDA PMID:8940033
- Bmp4 (bone morphogenetic protein 4): enables, ISS; ISO

Genes annotated directly: enables, IEA; ISO (5):
- Scube3 (signal peptide, CUB domain and EGF like domain containing 3)
- Pycard (PYD and CARD domain containing)
- Cdh5 (cadherin 5)
- Bmp7 (bone morphogenetic protein 7)
- Bmp6 (bone morphogenetic protein 6)

Genes annotated directly: enables, ISO (5):
Bmp2, Bmp3, Bmp5, Neo1, Src

Identifier: GO:0070700
Synonyms: bone morphogenetic protein receptor binding
Parent terms: is a transmembrane receptor protein serine/threonine kinase binding
